Organism: Drosophila melanogaster
Source: Gene Ontology annotations
Aspect: biological process
Evidence codes: HMP high-throughput mutant phenotype; IMP mutant phenotype

Genes annotated directly (31):
- Atg6 (Autophagy-related 6): involved in, HMP PMID:19520911
- CG18262 (uncharacterized protein): involved in, IMP PMID:38762126
- E(bx) (Enhancer of bithorax): involved in, IMP PMID:19629165
- faf (fat facets): involved in, HMP PMID:19520911
- foxo (forkhead box, sub-group O): acts upstream of, IMP PMID:35100390
- Glyp (Glycogen phosphorylase): involved in, HMP PMID:19520911
- GstO2 (Glutathione S transferase O2): involved in, HMP PMID:19520911
- LysE (Lysozyme E): involved in, HMP PMID:19520911
- MED6 (Mediator complex subunit 6): involved in, HMP PMID:19520911
- mir-252 (mir-252 stem loop): acts upstream of, IMP PMID:35100390
- mir-317 (mir-317 stem loop): involved in, IMP PMID:30708026
- mir-959 (mir-959 stem loop): involved in, IMP PMID:33477373
- mir-960 (mir-960 stem loop): involved in, IMP PMID:33477373
- mir-961 (mir-961 stem loop): involved in, IMP PMID:33477373
- mir-962 (mir-962 stem loop): involved in, IMP PMID:33477373
- nec (necrotic): involved in, IMP PMID:10489372
- Nxt1 (NTF2-related export protein 1): involved in, HMP PMID:19520911
- Prosalpha6T (Proteasome alpha6 subunit, Testis-specific): involved in, HMP PMID:19520911
- Prx5 (Peroxiredoxin 5): involved in, IMP PMID:20600624
- puf (puffyeye): involved in, IMP PMID:25027767
- Rala (Ras-like protein A): involved in, HMP PMID:19520911
- sax (saxophone): involved in, HMP PMID:19520911
- scny (scrawny): involved in, IMP PMID:25027767
- senju (senju): involved in, IMP PMID:25901322
- slif (slimfast): involved in, HMP PMID:19520911
- SP2353 (SP2353): involved in, HMP PMID:19520911
- Spn88Ea (Serpin 88Ea): involved in, IMP PMID:19581577
- tefu (telomere fusion): acts upstream of, IMP PMID:22355133
- unc-45 (uncoordinated 45): involved in, HMP PMID:19520911
- upd1 (unpaired 1): involved in, HMP PMID:19520911
- wun (wunen): involved in, HMP PMID:19520911

Further genes annotated to more specific terms (7):
- Spn27A (Serpin 27A)
- Spn28Dc (Serpin 28Dc)
- lwr (lesswright)
- Spn42Dd (Serpin 42Dd)
- Spn77Ba (Serpin 77Ba)
- Pli (Pellino)
- Uba2 (Ubiquitin-like activating enzyme 2)

GO term: negative regulation of innate immune response
Any process that stops, prevents, or reduces the frequency, rate or extent of the innate immune response.
Identifier: GO:0045824
Synonyms: down regulation of innate immune response; down-regulation of innate immune response; downregulation of innate immune response
Parent terms: is a negative regulation of response to biotic stimulus; is a negative regulation of defense response; is a negative regulation of response to external stimulus; is a regulation of innate immune response; is a negative regulation of immune response
Regulates: negatively regulates innate immune response
Child terms with annotated genes: negative regulation of melanization defense response (5); negative regulation of antifungal innate immune response (2)
